Transcription factor: ces-1 (C2H2-type domain-containing protein)
Species: Caenorhabditis elegans
Database: TransmiR v3, ChIP-seq

Level 1: binding at a predicted promoter (42):
cel-mir-1021, cel-mir-1824, cel-mir-1828, cel-mir-1829b, cel-mir-1830, cel-mir-1833, cel-mir-2216, cel-mir-2218b, cel-mir-2221, cel-mir-229, cel-mir-230, cel-mir-233, cel-mir-234, cel-mir-239a, cel-mir-245, cel-mir-246, cel-mir-249, cel-mir-272, cel-mir-273, cel-mir-354, cel-mir-356a, cel-mir-392, cel-mir-4929, cel-mir-4932, cel-mir-52,
cel-mir-5549, cel-mir-5550, cel-mir-5595, cel-mir-60, cel-mir-62, cel-mir-64, cel-mir-65, cel-mir-66, cel-mir-8192, cel-mir-8194, cel-mir-8202, cel-mir-8205, cel-mir-8207, cel-mir-8209, cel-mir-8211, cel-mir-86, cel-mir-90

Level 2: binding at a promoter supported by high-throughput data (5):
cel-mir-2215, cel-mir-54, cel-mir-55, cel-mir-56, cel-mir-59
